Organism: Candida parapsilosis CDC317
Source: Gene Ontology annotations
Aspect: biological process
Evidence codes: IEA electronic annotation

Genes annotated directly (3):
- HTA2 (histone H2A): acts upstream of or within, IEA
- MEC1 (protein kinase): acts upstream of or within, IEA
- TEL1 (DNA-binding protein kinase): acts upstream of or within, IEA

Further genes annotated to more specific terms (10):
BMH1, CDC28, CDC45, CDC7, CPAR2_603660, GCN1, GCN2, MRE11, RAD50, RAD53

GO term: mitotic DNA damage checkpoint signaling
A signal transduction process involved in mitotic DNA damage checkpoint.
Identifier: GO:0044773
Synonyms: intracellular signaling cascade involved in mitotic DNA damage checkpoint; mitotic DNA damage checkpoint; signal transduction involved in mitotic DNA damage checkpoint
Parent terms: is a DNA damage checkpoint signaling; is a mitotic DNA integrity checkpoint signaling
Child terms with annotated genes: mitotic G2 DNA damage checkpoint signaling (3); mitotic G1 DNA damage checkpoint signaling (2); mitotic intra-S DNA damage checkpoint signaling (8)
